Organism: Mus musculus
Source: miEAA, GO Annotations indirect mature

microRNAs (12):
- mmu-miR-1894-5p
- mmu-miR-329-3p
- mmu-miR-344d-3p
- mmu-miR-344e-3p
- mmu-miR-362-3p
- mmu-miR-410-3p
- mmu-miR-466f-3p
- mmu-miR-466i-3p
- mmu-miR-466l-3p
- mmu-miR-467f
- mmu-miR-669f-3p
- mmu-miR-883a-5p

microRNA set: cellular glucuronidation (GO:0052695)
